Infiltrating Bladder Urothelial Carcinoma
Homo sapiens, DisGeNET, all sources

UMLS: C1334281
Class: Neoplastic Process

Score below 0.1, mostly text-mined (10):
CDKN1A, EGFR, ELAVL2, TP53, CXCL13, ZNF521, PDLIM3, IL23A, SLC12A9, MSRB3
